Organism: Homo sapiens
Source: Harmonizome dataset HMDB Metabolites of Enzymes
Set type: metabolite
Association: protein-metabolite associations by manual literature curation
Measurement: association by literature curation

Genes (34):
APOA1, APOA4, APOA5, APOB, APOC3, APOE, CD36, CEL, CES1, CETP, CPT1A, CPT1B, CPT2, DGAT1, DGAT2, LIPA, LIPC, LIPE, LIPF, LIPG, LPL, MGLL, MOGAT1, MOGAT2, MOGAT3,
MTTP, P4HB, PLB1, PNLIP, PNLIPRP1, PNLIPRP2, PNPLA3, PNPLA4, SLC27A1

Set: TG(14:1(9Z)/20:4(8Z,11Z,14Z,17Z)/20:4(8Z,11Z,14Z,17Z))
Link: http://www.hmdb.ca/metabolites/HMDB48317
